Disease: fragile X syndrome
Species: Homo sapiens
Database: Alliance of Genome Resources disease annotations
Description: A syndrome that is characterized by moderate to severe mental retardation, macroorchidism, and distinct facial features, including long face, large ears, and prominent jaw, and has material basis in X-linked inheritance and a loss of FMR1 function.
Identifier: DOID:14261
Synonyms: Fra(X) Syndrome; fragile X-F mental retardation syndrome; Fragile X Mental Retardation Syndrome; Fragile X Syndromes; FRAXA Syndrome; FRAXA Syndromes
Parent terms: is a X-linked dominant disease; is a syndrome; is a Sex Chromosome Disorders; is a X-Linked Intellectual Developmental Disorders
Child terms with annotated genes: fragile X-associated tremor/ataxia syndrome (1); X-linked intellectual developmental disorder 109 (1)
Evidence codes: IAGP association of genotype and phenotype; IEA electronic annotation; IEP expression pattern

Associated genes (4):
- FXR2 (FMR1 autosomal homolog 2): implicated via orthology, IEA based on Fmr1 (Dme)
- FXR1 (FMR1 autosomal homolog 1): implicated via orthology, IEA based on Fmr1 (Dme)
- MMP9 (matrix metallopeptidase 9): marker, IEP PMID:25466251
- FMR1 (fragile X messenger ribonucleoprotein 1): implicated, IAGP PMID:1675488; IAGP | implicated via orthology, IEA based on Fmr1 (Dme), Fmr1 (Mmu), Fmr1 (Rno), fmr1 (Dre)

Further genes annotated to more specific terms (1):
- AFF2 (ALF transcription elongation factor 2)
